Organism: Homo sapiens
Source: DisGeNET, curated associations
Class: Sign or Symptom

Associated genes (9):
- ACHE (acetylcholinesterase (Yt blood group)): score 0.30; CTD; 1 papers
- ADORA2A (adenosine A2a receptor): score 0.30; CTD; 1 papers
- ADRB2 (adrenoceptor beta 2): score 0.30; CTD; 4 papers
- ATP7A (ATPase copper transporting alpha): score 0.30; CTD; 1 papers
- CHRM4 (cholinergic receptor muscarinic 4): score 0.30; CTD; 1 papers
- CYP2D6 (cytochrome P450 family 2 subfamily D member 6 (gene/pseudogene)): score 0.30; CTD; 1 papers
- HTR1A (5-hydroxytryptamine receptor 1A): score 0.30; CTD; 1 papers
- SCN8A (sodium voltage-gated channel alpha subunit 8): score 0.30; CTD; 1 papers
- TRH (thyrotropin releasing hormone): score 0.30; CTD; 2 papers

Disease: Coarse Tremor
UMLS: C0234374
